KCNT2 (Homo sapiens): relations recorded in curated interaction databases

KCNT2 interacts with ACVR2B (BioGRID) [PMID 33961781]; C3orf52 (BioGRID) [PMID 33961781]; DCST1 (BioGRID) [PMID 33961781]; ENTREP3 (IntAct/BioGRID) [PMID 28514442]; IL17RA (BioGRID) [PMID 33961781]; IL17RC (IntAct/BioGRID) [PMID 28514442, 33961781]; IL4R (IntAct/BioGRID) [PMID 28514442, 33961781]; LRP3 (BioGRID) [PMID 33961781]; MARCHF4 (BioGRID) [PMID 33961781]; MPL (BioGRID) [PMID 33961781]; OR10H1 (BioGRID) [PMID 33961781]; OR10H2 (BioGRID) [PMID 33961781]; OR6T1 (BioGRID) [PMID 33961781]; PCDHA3 (IntAct/BioGRID) [PMID 28514442, 33961781]; PCDHB16 (IntAct/BioGRID) [PMID 28514442, 33961781]; PCDHB6 (BioGRID) [PMID 33961781]; PCDHGB2 (BioGRID) [PMID 33961781]; PCDHGC4 (BioGRID) [PMID 33961781]; PRKAG2 (BioGRID) [PMID 31900314]; RXFP1 (BioGRID) [PMID 33961781]; SLC17A2 (IntAct/BioGRID) [PMID 28514442, 33961781]; SLCO4C1 (BioGRID) [PMID 33961781]; SLITRK3 (BioGRID) [PMID 33961781]; TCIRG1 (BioGRID) [PMID 33961781]; TEK (BioGRID) [PMID 33961781].
KCNT2 interacts with TMEM59 (BioGRID) [PMID 33961781]; TNFRSF10A (IntAct/BioGRID) [PMID 28514442]; TTYH1 (BioGRID) [PMID 33961781]; ZDHHC12 (BioGRID) [PMID 33961781]; ZNRF4 (IntAct/BioGRID) [PMID 28514442, 33961781].